# QUANTITATIVE TRAITS

Organism: Homo sapiens
Source: Enrichr library GWAS Catalog 2025
Set type: genes mapped to variants associated with a trait
Resource: https://www.ebi.ac.uk/gwas

Genes (24):
- ADARB2 (adenosine deaminase RNA specific B2 (inactive))
- APOC1 (apolipoprotein C1)
- APOC2 (apolipoprotein C2)
- APOC4 (apolipoprotein C4)
- APOE (apolipoprotein E)
- ARHGAP15 (Rho GTPase activating protein 15)
- BLOC1S3 (biogenesis of lysosomal organelles complex 1 subunit 3)
- CACNB2 (calcium voltage-gated channel auxiliary subunit beta 2)
- CERT1 (ceramide transporter 1)
- CUBN (cubilin)
- EXOC3L2 (exocyst complex component 3 like 2)
- FKBP1B (FKBP prolyl isomerase 1B)
- FKBP4 (FKBP prolyl isomerase 4)
- HEMGN (hemogen)
- HMGCR (3-hydroxy-3-methylglutaryl-CoA reductase)
- ITGA8 (integrin subunit alpha 8)
- MGAT1 (alpha-1,3-mannosyl-glycoprotein 2-beta-N-acetylglucosaminyltransferase)
- SCHIP1 (schwannomin interacting protein 1)
- SDK1 (sidekick cell adhesion molecule 1)
- SPPL3 (signal peptide peptidase like 3)
- TOMM40 (translocase of outer mitochondrial membrane 40)
- TRIM24 (tripartite motif containing 24)
- UBE3C (ubiquitin protein ligase E3C)
- UBXN2A (UBX domain protein 2A)
